GO term: glycoprotein biosynthetic process
Species: Aspergillus nidulans FGSC A4
Database: Gene Ontology annotations
Description: The chemical reactions and pathways resulting in the formation of glycoproteins, a protein that contains covalently bound glycose (i.e. monosaccharide) residues; the glycose occurs most commonly as oligosaccharide or fairly small polysaccharide but occasionally as monosaccharide.
Identifier: GO:0009101
Synonyms: glycoprotein anabolism; glycoprotein biosynthesis; glycoprotein formation; glycoprotein synthesis
Parent terms: is a macromolecule biosynthetic process; is a glycoprotein metabolic process; is a carbohydrate derivative biosynthetic process
Child terms with annotated genes: protein N-linked glycosylation (45); N-glycan processing (6); protein O-linked glycosylation (5); cell wall glycoprotein biosynthetic process (3)
Aspect: biological process
Evidence codes: IBA biological aspect of ancestor; IEA electronic annotation

Genes annotated directly: involved in, IEA (36):
- alg10 (dolichyl-P-Glc:Glc(2)Man(9)GlcNAc(2)-PP-dolichol alpha-1,2- glucosyltransferase)
- alg8
- ANIA_00551 (glycoside hydrolase family 47 protein)
- ANIA_01455 (dolichyl-diphosphooligosaccharide--protein glycosyltransferase subunit STT3)
- ANIA_01683 (putative oligosaccharyltransferase subunit ribophorin II)
- ANIA_02045 (glycoside hydrolase family 47 protein)
- ANIA_03566 (mannosyl-oligosaccharide 1,2-alpha-mannosidase mns1C)
- ANIA_03588 (dolichyl-P-Man:Man(7)GlcNAc(2)-PP-dolichol alpha-1,6-mannosyltransferase)
- ANIA_03733 (protein mns1A)
- ANIA_04031 (dolichyl-diphosphooligosaccharide-protein glycotransferase subunit epsilon)
- ANIA_04071 (putative 3-oxo-5-alpha-steroid 4-dehydrogenase)
- ANIA_04395 (ANP1/MMN9/VAN1 family protein)
- ANIA_04623 (putative UDP-glucose:glycoprotein glucosyltransferase)
- ANIA_04683 (dolichyl-diphosphooligosaccharide-protein glycotransferase subunit beta)
- ANIA_04716 (glycosyltransferase family 32 protein)
- ANIA_04864 (dolichyl-P-Glc:Man(9)GlcNAc(2)-PP-dolichol alpha-1,3-glucosyltransferase)
- ANIA_04947 (dolichyl-phosphate beta-D-mannosyltransferase)
- ANIA_05725 (alpha-1,2-mannosyltransferase ALG11)
- ANIA_05748 (glycoside hydrolase family 47 protein)
- ANIA_05888 (UDP-N-acetylglucosamine--dolichyl-phosphate N-acetylglucosaminephosphotransferase)
- ANIA_06571 (alpha-mannosyltransferase)
- ANIA_06610 (dolichyldiphosphatase)
- ANIA_06857 (alpha-mannosyltransferase)
- ANIA_06874 (GDP-Man:Man(1)GlcNAc(2)-PP-dolichol alpha-1,3-mannosyltransferase)
- ANIA_06992 (dolichol-phosphate mannosyltransferase subunit 3)
- ANIA_07472 (dolichyl-diphosphooligosaccharide--protein glycotransferase subunit OST1)
- ANIA_07672 (mannosyltransferase complex subunit MNN9)
- ANIA_10118 (dolichyl-P-Man:Man(6)GlcNAc(2)-PP-dolichol alpha-1,2-mannosyltransferase)
- ANIA_10265 (ANP1/MMN9/VAN1 family protein)
- ANIA_11163 (uncharacterized protein)
- ANIA_11234 (dolichol phosphate-mannose biosynthesis regulatory protein)
- manA
- mns1B
- pmt1 (dolichyl-phosphate-mannose-protein mannosyltransferase pmtB)
- pmt2 (dolichyl-phosphate-mannose-protein mannosyltransferase pmtA)
- pmt4 (dolichyl-phosphate-mannose-protein mannosyltransferase)

Genes annotated directly: involved in, IBA (4):
- ANIA_01048 (putative mannosylphosphate transferase (Mnn4))
- ANIA_05346 (chitobiosyldiphosphodolichol beta-1,4 mannosyltransferase)
- ANIA_05600 (undecaprenyl diphosphate synthase family protein)
- ANIA_10496 (putative mannosylphosphorylation protein (Mnn4))

Genes annotated directly: involved in, IBA; IEA (6):
- mpg1
- ANIA_02752 (glycosyltransferase family 15 protein)
- ANIA_00086 (glycosyltransferase family 15 protein)
- alg3 (dolichyl-P-Man:Man(5)GlcNAc(2)-PP-dolichol alpha-1,3-mannosyltransferase)
- ANIA_08119 (glycosyltransferase family 15 protein)
- ANIA_08878 (ditrans,polycis-polyprenyl diphosphate synthase)

Further genes annotated to more specific terms (21):
- ANIA_00265 (UDP-N-acetylglucosaminyltransferase)
- ANIA_01082 (guanosine diphosphatase)
- ANIA_01502 (protein nagA)
- ANIA_01620 (glycosyltransferase family 32 protein)
- ANIA_01969 (putative alpha-1,6-mannosyltransferase subunit)
- ANIA_02626 (glycosyltransferase family 32 protein)
- ANIA_04747 (uncharacterized protein)
- ANIA_05736 (glycosyltransferase family protein)
- ANIA_06286 (uncharacterized protein)
- ANIA_07425 (uncharacterized protein)
- ANIA_07534 (glycosyltransferase family 32 protein)
- ANIA_07562 (putative alpha-1,6-mannosyltransferase subunit)
- ANIA_07715 (dolichyl-phosphate beta-glucosyltransferase)
- ANIA_08986 (uncharacterized protein)
- ANIA_10041 (glycosyltransferase family 34 protein)
- ANIA_10702 (putative protein kinase C substrate)
- ANIA_10935 (glycoside hydrolase family 31 protein)
- ANIA_11054 (glucan 1,3-alpha-glucosidase ROT2)
- ANIA_11141 (glucose N-acetyltransferase)
- cwh41 (mannosyl-oligosaccharide glucosidase)
- sec53 (phosphomannomutase SEC53)
